Abnormal Papanicolaou smear of cervix and cervical HPV
Homo sapiens, Enrichr library PheWeb 2019

Set type: genes mapped to variants associated with a trait
Resource: http://pheweb.sph.umich.edu/

Genes (31):
CSMD1, SLC8A1, MCC, SNX10, G0S2, CDH18, FOXRED2, GRM7, C1orf21, SLFN5, SEMA4D, AL445989.1, ZFAND6, NRCAM, RP11-6L6.2, TRIML1, DLGAP4, CBY2, OPA3, TM4SF4, DCC, SLC35F3, MS4A4A, ARHGAP44, TNFSF11,
SP140L, OR52M1, MS4A6A, SMARCA2, HSD11B1, TUSC1
